Transcription factor: GATA1 (GATA binding protein 1)
Species: Homo sapiens
Database: ChEA3 tissue library, pancreas
Content: genes co-expressed with the factor in samples of this tissue

Co-expressed genes (300):
XIRP2, CASS4, OLFM3, LEF1, TRDC, KRTAP6-2, NFAM1, RP11-413N13.1, RP11-185J20.2, ZAP70, RP11-1037D22.1, ERC2, RP11-294C11.7, OR4N4, RP11-82O2.2, IGHVIII-20-2, RP11-294C11.11, ZKSCAN7P1, CSN1S2AP, RP11-810K23.9, SDAD1P4, RP11-810K23.10, NF1P1, OR4N3P, MUCL1,
ENPP3, CSN2, PDE2A, ANKRD26P3, TCAP, LIX1, RP11-546M4.1, STATH, UCP1, ATP5PDP2, CCN3, OR11J5P, PAGE4, ANKRD20A11P, TMEM114, PRR9, DKK4, NF1P2, AC171558.1, RP11-545E8.1, APCDD1, PRR27, SMPX, SYT6, CLDN5,
NKD1, CTC-447K7.1, AC136896.2, HRH3, NKAIN2, FGF3, TRDJ4, ASNSP6, RPS10P21, RBFOX1, OR11K1P, STARD3, CTB-95D12.1, OR7E101P, UBE2V1P11, TMEM132C, SLC45A2, GPR15, AR, CTD-2233C11.3, DNAH9, PLCZ1, RP11-144C9.1, ATP5PBP5, SELENBP1,
RGS13, NF1P9, AC136352.3, CHRNA6, TPM3P8, SLC26A10P, RP4-718P11.1, NDFIP1P1, KRTAP22-2, C11orf98P1, CA4, KRTAP6-3, RP11-200A13.3, RP11-495P10.4, ODAM, GRIK4, RP11-290L7.3, HPS4, GNAL, KRTAP21-1, KIF21B, RP4-655L22.5, VN1R110P, TMC1, MTND5P40,
ANP32BP3, TRHDE, HSPA12A, ITGA8, RPL6P2, TTLL7, CYP51A1P3, RP11-75N20.2, CNTLN, POLN, WNT16, DEFB136, RP11-928F19.3, PGBDF, RP11-378I6.2, AXIN2, TRAJ58, KCNJ5, TUBA8, TLR4, RIMS3, CDK15, RP11-1036F1.1, CEP112, LAMP5,
NBPF20, RP11-11L12.2, RP11-315O8.1, TWIST2, APBA2, FLT3LG, CACNA2D3, RP11-665E10.3, CHCHD4P2, BSX, NEXN, TATDN2P3, ITPR2, ABCC13, MPP1, CRYGN, MPEG1, DKK3, KCNA10, RP11-1236K1.11, C20orf204, SAMD14, HEPN1, HACD4, PRSS56,
SGCG, AP000567.27, TBXT, UACA, RASL11B, CTD-2218K11.3, COL6A4P2, TMEFF2, EMILIN2, RP11-528M18.3, ZNF663P, TTC29, AGXT2, BIN2, NTM, IQCH, LANCL3, LSAMP, SLFN14, CPNE6, SNX20, LY6G6E, GGTA1P, CTC-550B14.10, MPIG6B,
NIN, TAL1, GP9, LY6G6F, SLC24A3, CD226, NFE2, KRTAP20-1, AC092421.1, ADRB3, TLL1, CWF19L2, TRIM58, RUFY1, PRKG1, SEPTIN6, FGL2, GXYLT1P1, STON2, LGALS12, PTCRA, CAVIN2, CLEC1B, ARHGAP6, FLI1,
ALOX12, DMRT2, ANO2, ITGA2B, AC005178.1, TUBB1, WIPF1, ACRBP, GLCE, SPIC, CMTM5, FYB1, PRKAR2B, MCEMP1, RP3-370M22.8, TCF7, FCER1G, CD96, P2RY12, FAXDC2, SCLT1, ROBO3, NRGN, TREML1, PIP4K2A,
CEP162, EHD3, PRDM1, PF4, H3C10, COL24A1, GP5, ANKRD12, ENO1P2, PKHD1L1, PADI4, PRKCB, ATP8B4, GRAP2, AKAP19, IGHVII-1-1, GFI1B, MTURN, GP1BB, ANKRD55, CYP4F29P, TRBV28, PCYT1B, ST8SIA2, FLACC1,
GP1BA, ST6GAL2, F13A1, XK, RGS18, PRKCQ, RP11-1094M14.8, RP11-142C4.5, CD84, RP11-627D16.2, ITGB3, OR2W3, CD4, CCL5, DDX11L9, TRBV7-5, BEND2, ANGPT1, PSTPIP2, CASP5, GRIA1, RAB37, STX7, RGS6, MAX,
CST7, DAPP1, APLF, MORC1, XXBAC-BPG32J3.20, SPX, RGS10, CDC14B, MEF2C, FRMD3, CCDC92, H2AC6, AFAP1L1, HBQ1, CD40LG, CTSW, CD36, PLEK, PPBP, PPBPP2, RP11-603B24.1, RUNX2, GAL3ST4, OSBPL6, GMPR
